Organism: Gallus gallus
Source: miEAA, miRBase Seed family mature

microRNAs (2):
gga-miR-33-2-5p gga-miR-33-5p

microRNA set: UGCAUUG
